protein targeting to ER (GO:0045047)
Caenorhabditis elegans, WormEnrichr library GO Biological Process GeneRIF

Set type: genes linked to the term through PubMed papers that mention both

Genes (29):
rab-10 myrf-2 glr-5 erg-28 xbp-1 selt-1.2 unc-50 selt-1.1 sar-1 srp-2 jamp-1 ire-1 crt-1 slo-1 ooc-5 pkd-2 uso-1 gon-1 ddi-1 skn-1 dat-1 pept-1 unc-16 glr-2 hut-1
car-1 glr-1 myrf-1 dcap-1
